Organism: Homo sapiens
Source: ChEA3 tissue library, osteoblast
Content: genes co-expressed with the factor in samples of this tissue

Co-expressed genes (300):
SNX29, MARCHF8, IFT172, WDR19, IFT140, ASAP3, CBFA2T2, RUFY3, MINDY1, RBM43, LRP1, TP53BP1, CEP126, MAN1A1, C6orf89, TBC1D5, ERMAP, MBTPS1, KIRREL1, TBCK, TTC28, SP1, NCOA2, TSC1, ATG14,
RNASEL, MAF, ZKSCAN1, UBN2, PLEKHM3, KRIT1, HECTD4, IQCE, BBS1, RBM33, SNX19, TRIM2, LRCH3, SLC48A1, TUT4, VPS13D, TOR1AIP1, ZBTB44, RBL2, SLC25A27, ZKSCAN8, CTSO, LRRK2, ZFYVE9, SPATA6,
KCTD18, ATP9A, TCTN1, FYCO1, ACSS3, LRRC37A16P, MPDZ, ADAM17, LONP2, KIF27, ADCY9, FAM110B, NBR1, CDC14B, SIK2, KIAA1614, SPG11, KLHL36, JMY, CYBRD1, KMT2C, ZNF75D, MAVS, PHYKPL, KMT2E,
CD302, CEPT1, TK2, DPYD, ABCA8, BICRAL, DCN, SESTD1, CLIP4, CYP2U1, CARF, SNX21, EVC, TUB, TMTC1, ACOX2, BRD10, PRKAR1A, RBMS3, LUM, EXOC6B, EXOC4, MAST3, LAMA4, KLHL3,
CICP14, SETBP1, TMEM248, TEP1, ZNF528, UBE4B, EGFR, CEP68, MLH3, STAT2, ZC3H11A, VWA8, MIA3, R3HDM2, TRAM1, PHC3, NBPF11, DSTYK, EPS15, SPIDR, WDFY3, ALPK1, ASH1L, AMOTL2, TNKS,
TP53INP1, STAG3, UBXN2B, ABCA5, SLC27A1, TJP1, LRRC37A3, CARMIL1, AGO4, WDR27, GBP2, ARHGAP5, PLSCR4, FAT4, FGF14, TTBK2, SPATA18, SIK3, TNS2, CACNA1C, DNAH1, PCMTD1, MAN1C1, MKLN1, MTMR3,
FBXL7, BIVM-ERCC5, PDE4DIP, NBPF12, ATXN7L1, IRF2BP2, CLCN6, CYP39A1, EFCAB14, FYRD1, NOTCH2, STAT3, TMX4, CREBRF, IL6ST, BLTP1, VPS13B, ANGPTL2, AASDH, EFEMP1, LAMB2, SZT2, SELENOP, RRAGB, DGLUCY,
ZNF521, RAB11FIP1P1, TMEM184C, ANGPTL1, RALGAPA2, SOX4, SH3BP5, SLC49A4, PARP4, MXRA8, GTF2I, PCYOX1, ARID1B, ADD3, GLG1, ZNF780B, NSMAF, ABCC5, AASS, FBXO25, ARHGAP32, PDGFRA, KATNIP, CIPC, RABL2A,
CREBL2, PARD3B, SLC27A3, GLI3, OR2A7, TTC14, REV3L, MARF1, ZNF615, SH3D19, SBF2, PEAK1, DOP1A, MBD5, PSEN1, SLC9A9, EPHX1, DENND4C, GOLM2, LYNX1, MR1, NFATC4, PCDH18, KANSL1, EDA2R,
ZNF224, UBR2, MYCBP2, N4BP2L2, GAS1, DMGDH, KIDINS220, SAV1, ZNF160, CPLANE1, FKBP9, FBXL4, LPIN2, ATP8B2, ZNF737, GIGYF2, ZNF350, AKAP13, BORCS5, DCDC2B, CCDC180, ZCCHC24, PRCP, PFN1P2, SH3GL1P1,
SPIN1, OSBPL1A, GTF2IRD2B, SLC35E2B, ARHGEF11, CLEC2D, ZNF236, SELENBP1, PTPRG, ARHGAP12, ESR1, DYRK1A, MAP3K4, MTHFR, NHLRC3, ZNF436, SNRK, LY75, ZNF701, ZNF510, CUL9, TDRD6, SNX18, VWA5A, ZNF37BP,
MINDY4, SH3YL1, NFIX, ZNF808, SPTBN1, ZNF621, PAN3, BICC1, NUMA1, RUFY1, CRY2, CH17-472G23.4, FOXC1, SERAC1, GNS, ZNF333, HECTD1, INVS, SLC13A4, DTWD1, TDRD3, ARHGEF34P, RC3H1, KANSL1L, UBR4

Transcription factor: ARNT (aryl hydrocarbon receptor nuclear translocator)
